cellular response to aluminum ion
Arabidopsis thaliana, Gene Ontology annotations

Any process that results in a change in state or activity of a cell (in terms of movement, secretion, enzyme production, gene expression, etc.) as a result of an aluminum ion stimulus.

Identifier: GO:0071275
Synonyms: cellular response to aluminium ion; cellular response to aluminum
Parent terms: is a response to aluminum ion; is a cellular response to metal ion
Aspect: biological process
Evidence codes: IEP expression pattern

Genes annotated directly (1):
- AT5G64220 (Calmodulin-binding transcription activator protein with CG-1 and Ankyrin domain): acts upstream of or within, IEP PMID:25627216
